# neuron projection

Organism: Rattus norvegicus
Source: Gene Ontology annotations
Aspect: cellular component
Further genes annotated only to more specific terms: 1318
Evidence codes: IBA biological aspect of ancestor; IDA direct assay; IEA electronic annotation; ISO sequence orthology; ISS sequence or structural similarity

A prolongation or process extending from a nerve cell, e.g. an axon or dendrite.

Genes annotated directly (60):
- Dcx (doublecortin): located in, IEA; ISS; ISO
- Sv2a (synaptic vesicle glycoprotein 2a): is active in, IBA; ISO
- Grin2a (glutamate ionotropic receptor NMDA type subunit 2A): located in, IDA PMID:12738960; ISO
- Exoc4 (exocyst complex component 4): located in, IDA PMID:12738960
- Pten (phosphatase and tensin homolog): is active in, ISO | located in, ISO
- Limk1 (LIM domain kinase 1): is active in, IBA | located in, ISS; ISO
- Avil (advillin): located in, IDA PMID:11849295; IEA
- Pnliprp2 (pancreatic lipase related protein 2): located in, IDA PMID:32963038; IEA
- Ppm1a (protein phosphatase, Mg2+/Mn2+ dependent, 1A): located in, IDA PMID:15728831
- Rab21 (RAB21, member RAS oncogene family): located in, IDA PMID:19745841; IEA; ISO
- Snap25 (synaptosome associated protein 25): located in, IDA PMID:16598260; IDA (part of hippocampal neuron) PMID:21986494; ISO
- Prkn (parkin RBR E3 ubiquitin protein ligase): located in, IDA PMID:12925569; IEA; ISO
- Fam107a (family with sequence similarity 107, member A): is active in, IBA | located in, IDA PMID:20298674; IDA PMID:21969592; ISO
- Syt4 (synaptotagmin 4): located in, IDA (part of hippocampal neuron) PMID:10646502; IEA; ISO
- Slc4a8 (solute carrier family 4 member 8): located in, IDA (part of cerebral cortex; part of hippocampal formation; part of hippocampus pyramidal layer; part of Ammon's horn; part of dentate gyrus granule cell layer) PMID:22102085; IEA; ISO
- Lypd6 (Ly6/Plaur domain containing 6): located in, IDA PMID:27344019
- Grin3a (glutamate ionotropic receptor NMDA type subunit 3A): located in, IDA PMID:17658481; IEA; ISO
- Gria1 (glutamate ionotropic receptor AMPA type subunit 1): located in, IDA PMID:12390532; ISO
- Vamp7 (vesicle-associated membrane protein 7): located in, IDA PMID:19745841; ISS; ISO
- Stmn2 (stathmin 2): is active in, IBA | located in, ISS; ISO
- Dtnbp1 (dystrobrevin binding protein 1): is active in, IBA | located in, ISS; IEA; ISO
- Tenm2 (teneurin transmembrane protein 2): is active in, IBA | located in, IDA PMID:21724987
- Stx3 (syntaxin 3): located in, IDA PMID:16598260
- Cxadr (CXADR cell adhesion molecule): located in, IDA PMID:19461877; ISO
- Rapgef2 (Rap guanine nucleotide exchange factor 2): located in, IDA PMID:10801446
- Nsmf (NMDA receptor synaptonuclear signaling and neuronal migration factor): located in, IDA PMID:18303947
- Slc2a13 (solute carrier family 2 member 13): located in, IDA (part of brain; part of cerebral cortex) PMID:19607714; IEA; ISO
- Iqgap1 (IQ motif containing GTPase activating protein 1): located in, IDA PMID:15695813; IEA; ISO
- Fmr1 (fragile X messenger ribonucleoprotein 1): is active in, IBA | located in, IDA PMID:24709664; IEA; ISO
- Slc17a6 (solute carrier family 17 member 6): located in, IDA PMID:11698619
- Shank2 (SH3 and multiple ankyrin repeat domains 2): located in, ISS (part of hippocampal neuron); ISO
- Map1a (microtubule-associated protein 1A): located in, IDA (part of dorsal root ganglion; existence overlaps spinal cord development) PMID:9627185
- Cx3cl1 (C-X3-C motif chemokine ligand 1): located in, IDA PMID:11870871; IDA (part of dorsal root ganglion) PMID:15341587; ISO
- Pick1 (protein interacting with PRKCA 1): is active in, IBA | located in, IDA PMID:18297063
- Cd200 (Cd200 molecule): located in, IDA (part of cerebellar neuron) PMID:6147390
- Kcnab2 (potassium voltage-gated channel subfamily A regulatory beta subunit 2): located in, IDA PMID:23318870
- Dnm2 (dynamin 2): located in, IDA PMID:11583995; IEA
- Lrrc15 (leucine rich repeat containing 15): located in, IDA PMID:15829628; ISO
- Pi4k2a (phosphatidylinositol 4-kinase type 2 alpha): located in, IDA PMID:21998198; IEA; ISO
- Pgrmc1 (progesterone receptor membrane component 1): located in, IDA (part of hippocampal neuron; part of cerebral cortex neuron) PMID:25390692
- Actn4 (actinin alpha 4): located in, IDA PMID:20008558
- Map6 (microtubule-associated protein 6): located in, IDA PMID:28521134
- Rtn4rl2 (reticulon 4 receptor-like 2): located in, IDA PMID:15673660
- C9orf72 (C9orf72, member of C9orf72-SMCR8 complex): is active in, IBA | located in, ISS; IEA; ISO
- Slc6a3 (solute carrier family 6 member 3): located in, IDA PMID:32963038; IEA; ISO
- Prr7 (proline rich 7 (synaptic)): located in, IDA (part of hippocampal neuron) PMID:27458189
- Prrt2 (proline-rich transmembrane protein 2): located in, IDA PMID:26797119
- Syt11 (synaptotagmin 11): located in, IDA PMID:12925569; ISO
- Slc1a3 (solute carrier family 1 member 3): located in, IDA (part of retina; part of inner plexiform layer of retina; part of retina; part of outer plexiform layer of retina) PMID:26133720; ISO
- Cdk5r2 (cyclin-dependent kinase 5 regulatory subunit 2): located in, IDA (part of brain; part of cerebellar neuron; part of brain; part of hippocampal neuron) PMID:10683146
- Grin2b (glutamate ionotropic receptor NMDA type subunit 2B): located in, IDA PMID:12738960; IEA; ISO
- Grm5 (glutamate metabotropic receptor 5): located in, IDA PMID:15829628; ISO
- Nrg1 (neuregulin 1): located in, IDA PMID:16859650
- Gpm6a (glycoprotein m6a): located in, IDA PMID:21426347; IEA
- Kif1b (kinesin family member 1B): located in, IDA PMID:12204119; IEA
- Cdk5 (cyclin-dependent kinase 5): located in, IDA (part of brain; part of cerebellar neuron; part of brain; part of hippocampal neuron) PMID:10683146
- Grm1 (glutamate metabotropic receptor 1): located in, IDA PMID:15829628; ISO
- Map2 (microtubule-associated protein 2): located in, IDA PMID:21119615; ISO
- Micall2 (MICAL-like 2): located in, IDA PMID:20008558; IEA
- Plppr1 (phospholipid phosphatase related 1): located in, IDA PMID:14750979; IEA

Genes annotated directly: located in, IEA; ISO (45):
- Adam21 (ADAM metallopeptidase domain 21)
- Ankrd27 (ankyrin repeat domain 27)
- Anks1a (ankyrin repeat and sterile alpha motif domain containing 1A)
- App (amyloid beta precursor protein)
- Atcay (ATCAY kinesin light chain interacting caytaxin)
- Atf4 (activating transcription factor 4)
- Atp13a2 (ATPase cation transporting 13A2)
- Atp1a2 (ATPase Na+/K+ transporting subunit alpha 2)
- Atp7a (ATPase copper transporting alpha)
- Calb1 (calbindin 1)
- Cln3 (CLN3 lysosomal/endosomal transmembrane protein, battenin)
- Dvl1 (dishevelled segment polarity protein 1)
- Frmd7 (FERM domain containing 7)
- Gna12 (G protein subunit alpha 12)
- Grm2 (glutamate metabotropic receptor 2)
- Grm3 (glutamate metabotropic receptor 3)
- Kif1a (kinesin family member 1A)
- Kif5a (kinesin family member 5A)
- Kif5b (kinesin family member 5B)
- Kif5c (kinesin family member 5C)
- Lrrk2 (leucine-rich repeat kinase 2)
- Maco1 (macoilin 1)
- Map7d2 (MAP7 domain containing 2)
- Mapk8ip1 (mitogen-activated protein kinase 8 interacting protein 1)
- Myo10 (myosin X)
- Ncdn (neurochondrin)
- Nefl (neurofilament light chain)
- Neu4 (neuraminidase 4)
- Nrp1 (neuropilin 1)
- Park7 (Parkinsonism associated deglycase)
- Psen1 (presenilin 1)
- Rack1 (receptor for activated C kinase 1)
- Rap1a (RAP1A, member of RAS oncogene family)
- Rit2 (Ras-like without CAAX 2)
- Slc12a2 (solute carrier family 12 member 2)
- Slc32a1 (solute carrier family 32 member 1)
- Spink2 (serine peptidase inhibitor, Kazal type 2)
- Stau1 (staufen double-stranded RNA binding protein 1)
- Stx1a (syntaxin 1A)
- Syt1 (synaptotagmin 1)
- Syt5 (synaptotagmin 5)
- Th (tyrosine hydroxylase)
- Ubb (ubiquitin B)
- Vps35 (VPS35 retromer complex component)
- Wdr47 (WD repeat domain 47)

Genes annotated directly: located in, IEA (31):
- Cdk5r1 (cyclin-dependent kinase 5 regulatory subunit 1)
- Ptprs (protein tyrosine phosphatase, receptor type, S)
- Agap1 (ArfGAP with GTPase domain, ankyrin repeat and PH domain 1)
- Itpr2 (inositol 1,4,5-trisphosphate receptor, type 2)
- Rnf112 (ring finger protein 112)
- Clstn1 (calsyntenin 1)
- Fat3 (FAT atypical cadherin 3)
- Dnm3 (dynamin 3)
- Aurka (aurora kinase A)
- Hap1 (huntingtin-associated protein 1)
- Agap3 (ArfGAP with GTPase domain, ankyrin repeat and PH domain 3)
- Scn9a (sodium voltage-gated channel alpha subunit 9)
- Gpr179 (G protein-coupled receptor 179)
- Unc5a (unc-5 netrin receptor A)
- Stx4 (syntaxin 4)
- Camkk2 (calcium/calmodulin-dependent protein kinase kinase 2)
- Exoc3 (exocyst complex component 3)
- Agap2 (ArfGAP with GTPase domain, ankyrin repeat and PH domain 2)
- AABR07001519.1
- Dip2c (Dip2 acetate--CoA ligase C)
- Flrt1 (fibronectin leucine rich transmembrane protein 1)
- Dnaaf4 (dynein axonemal assembly factor 4)
- Mecp2 (methyl CpG binding protein 2)
- Tbc1d24 (TBC1 domain family, member 24)
- Itpr1 (inositol 1,4,5-trisphosphate receptor, type 1)
- Aplp2 (amyloid beta precursor like protein 2)
- Dip2a (Dip2 acetate--CoA ligase A)
- Dnm1 (dynamin 1)
- Dbnl (drebrin-like)
- Upf3a (UPF3A, regulator of nonsense mediated mRNA decay)
- Amigo1 (adhesion molecule with Ig like domain 1)

Genes annotated directly: is active in, IBA (74):
Vip, Reln, Git1, Cacna1i, Ank3, Sstr2, Tenm3, Cacna1h, Pcsk1, Stmnd1, Napepld, Tph1, Stmn4, Rgs7, Cthrc1, Ocrl, Stmn1, Oprl1, Kcnn1, Kcnn4, Stau2, Ncam1, Cntn6, Rgs7bp, Ric3,
Cmklr2, Rgs9bp, Cacna1g, Ift20, Prlhr, Gpr149, Rtn1, Cyfip2, Chl1, Cntn3, Inpp5b, Kcnn3, Crhr1, Rgs9, Sstr4, Igsf9, Oprm1, Stmn3, Cadm1, LOC102546674, Cpeb4, Npy4r, Sstr1, Oprd1, Grin1,
Ptgs1, Inpp5j, Rtn3, Pcsk2, Adcyap1, Sstr5, Mchr1, Rtn4, Rtn2, Cpeb1, Oprk1, Ptgdr2, Fxr1, Cdh2, Npy1r, Npbwr1, Sstr3, Tenm1, Ank1, Fxr2, Igsf9b, Rph3a, Bbs2, Kif17

Genes annotated directly: located in, ISO (54):
Abi1, Acot7, Ahcyl2, Arhgef7, Asic2, Baiap2, Bcl11b, Braf, Calca, Cdc42, Cdh13, Cntn2, Cpne5, Cux1, Cyfip1, Cygb, Dctn1, Diaph1, Gabbr2, Gria2, Grip1, Grm4, Hdac6, Hmgb1, Homer1,
Hycc1, Kif3a, Klc1, Klc2, Klc3, Mapk8, Mark4, Myh10, Myo1d, Nefm, Nf2, Nmb, P2rx3, Pou4f1, Ppp2r1a, Ptprf, Rap1gap2, Septin7, Slc18a3, Syp, Taok2, Tenm4, Tnn, Tpm3, Trpv1,
Tsga10, Ufl1, Ulk1, Vim

Genes annotated directly: is active in, IBA | located in, ISO (4):
- Chat (choline O-acetyltransferase)
- Klhl14 (kelch-like family member 14)
- Ptgs2 (prostaglandin-endoperoxide synthase 2)
- Tph2 (tryptophan hydroxylase 2)

Genes annotated directly: is active in, ISO (6):
Ap3b2, Cd2ap, Cntnap2, Kcnq1, Npr2, Vps13a

Genes annotated directly: is active in, IBA | located in, IEA; ISO (7):
Pacrg Slc12a5 Nrsn1 Rac3 Cpeb3 Inpp5k Npy5r

Genes annotated directly: located in, ISS; ISO (7):
- Glra1 (glycine receptor, alpha 1)
- Shank3 (SH3 and multiple ankyrin repeat domains 3)
- Mast1 (microtubule associated serine/threonine kinase 1)
- Epha8 (Eph receptor A8)
- Rtn4r (reticulon 4 receptor)
- Rab13 (RAB13, member RAS oncogene family)
- Slc30a3 (solute carrier family 30 member 3)

Genes annotated directly: is active in, IBA | located in, IEA (5):
Dlg1 Dlg2 Dlg3 Dlg4 Slc6a4

Genes annotated directly: located in, ISS; IEA; ISO (7):
Fgf13, Shank1, Smn1, Ghsr, Mpst, Grp, Cib1

Identifier: GO:0043005
Synonyms: neuron process; neuron protrusion; neuronal cell projection
Parent terms: is a plasma membrane bounded cell projection
Child terms with annotated genes: axon (890); dendrite (864); stereocilium (70); neuron projection membrane (86); neuron projection terminus (272); neuron spine (244); rod spherule (3); kinocilium (13); neuron projection branch point (1); cell body fiber (11); dendritic tree (866); Lewy neurite (1); photoreceptor cell cilium (127); neuron projection cytoplasm (120); dendritic filopodium (5); growth cone lamellipodium (3); proximal neuron projection (5); growth cone filopodium (4)
